# dorsorostral division of MFC (area 32)

Organism: Homo sapiens
Source: Harmonizome dataset Allen Brain Atlas Prenatal Human Brain Tissue Gene Expression Profiles
Set type: tissue
Association: gene-tissue associations by differential expression of gene across tissues
Measurement: gene expression by microarray

High expression (1640):
FAT2, ALKBH7, PXMP4, SLC25A51, FLT4, DCHS1, BIRC6, ZNF710, MRM1, MARCHF9, DUS3L, ARMC7, DLST, CMTR1, TMEM62, ARFGAP2, STX3, NOC4L, LOC645181, KDM5C, SDE2, ANKFY1, GHDC, KCTD13, SCAND1,
PCDH1, PEX11G, DOK3, ZNF558, TCP11L2, RPL23AP64, RND1, LINC01547, FIZ1, MRPS12, TCAF2, SUPT5H, MCF2L-AS1, XYLB, ZNF221, EMD, TRMT44, PCDHGA12, KRTAP5-7, B3GAT3, ZNF250, A1BG, PNKP, SAA4, LARS2,
SND1-IT1, CYP4F8, SMYD5, PNPLA7, EIF1AD, SEMA4A, DOT1L, IDE, PCNX3, KCNQ1OT1, PREX2, PDE4D, HHLA1, KCTD11, CDA, DENND4B, NEURL4, FLJ40712, LBH, WNT9A, MAFK, SNAP29, MVD, SCUBE3, SAFB,
PPIL2, ATAD1, FAM174C, SLC25A52, NAPRT, VMA12, IFFO1, SLC23A2, MIIP, HSFX1, HUS1B, BAIAP2, STIM1, SLC25A51P1, DOLPP1, HOXB9, POLR3G, B3GNT4, SSH1, NCKIPSD, SRPRB, LINC01191, FOXA2, SNX11, RAB3D,
MPG, SCO2, CCL27, ELMOD3, PML, PDK1, SLC39A3, LINC00115, PILRA, ZNF418, PHF21A, ZNF432, ABL2, TMEM177, WARS1, ACVR1B, CNKSR2, C6orf15, ZNF707, ARFGEF2, DAXX, SRF, HDAC6, LOC494141, WDR18,
ESS2, ACD, NFKBIL1, TESPA1, ENDOG, CAMKK1, MAGEA1, DOHH, STK32B, EPS8L3, CELF3, TAF7, TMEM219, B4GALNT1, SEMA6C, ZNF358, ANP32CP, KCNJ3, TVP23A, ZNF517, KRT33A, TOM1, LRP5, INTS5, RTP2,
PKD2L1, TKT, ZNF593, ZNF112, ZBTB24, STPG4, CARD14, ADAR, ADCY3, TNK2, IMPDH1, OR8D4, AFG1L, LBP, ASTL, IDI2, PVT1, PPTC7, RPL27, MLXIP, MRPL38, KIAA0753, SERPINC1, TPT1, RNF5,
NDUFS7, ACTL7B, AGPAT1, DLK2, ZFTRAF1, TTC9C, COPE, PWP2, ST6GALNAC4, PAM16, TECPR1, DNAJC18, PRMT7, ARHGAP1, MIDN, MST1R, LOC401357, CEP250, NR1I2, SIRPG, DCUN1D3, HOXA11, VPS33A, TOR2A, EDN2,
CDS2, GPR75, ABHD11, CCDC120, MOGAT3, CEP170P1, ZNF70, GGTLC1, DHX16, SLC46A3, CLDN25, PFDN2, EDC3, CLTCL1, KRTAP10-1, HOXA-AS2, CIMAP1D, PER1, C17orf100, AAGAB, LGALS8-AS1, PTCD1, SNF8, CMTR2, ZNF580,
URGCP, ZDHHC8BP, LINC01061, UBALD2, WDR74, PELI3, PHLDB1, LDAF1, MAP1S, MIR137HG, DERL1, C11orf68, ZBTB45, MTO1, ENPP7, CIAO1, LOC441124, COX6B1, GRIK5, TUBGCP6, SLC29A4P1, HSD17B3, DESI1, SIRPB1, ZNF551,
ZNF597, GUCY2D, THAP4, BCAR1, PRR3, CYLC2, ZNF668, FAM225A, S100A14, FADD, GABRG3, PCYT2, TUBB2B, CTDP1, SLC2A6, CCDC169, C16orf90, OCRL, RAB40C, PIGC, ZNF613, AZU1, RPL9, SAA2, TKFC,
CDIP1, TEX13B, MT4, GFOD3P, ARIH2OS, ADAMTS7, CNOT3, CDC42SE1, ZNF763, ALG12, SPRR2C, PRR13P3, ZNF324B, MRPL4, FOXE3, PGBD4, SEL1L2, ZNF804B, CYP51A1, SLC29A2, RBCK1, TBC1D26, EIF4EBP1, IGSF8, TET2,
LTB4R2, USP19, GTF3C5, TNNI3K, PCDH12, DPYSL5, FOXK2, ARRB1, STARD5, MYH10, F2RL3, CRACD, INCA1, ZNF787, MUC12, DBP, YIPF3, CLOCK, STIM2, RPLP2, ERCC2, SPTBN4, APOL5, ANKRD39, HECTD3,
ANKRD16, NRSN2, EXD3, CIZ1, ZNF839, TOLLIP, LOC339352, COG3, C9orf57, SLC25A22, ZNF833P, PLEKHG6, TGM1, CYSRT1, UBL7, PIGW, FSCN3, DAB2IP, LOC644852, ARSK, DCTN5, F2RL1, FNDC11, ZNF8, TYSND1,
RTL4, ALDH3B2, CTIF, CALR, HIF1AN, CTU1, AGO2, UBR4, CLN3, PPP1R8, CNTROB, SLC9A7, CLCN7, SLFN14, RAB11FIP3, ZFYVE1, GGT2P, SPRR2D, CYP1A1, LRRC45, SMARCB1, RRP9, MUM1, PTHLH, MECR,
PKD1, TAF6L, EIF5A, MED22, HEXD, KRTAP3-2, CLIP2, FLVCR1, FSCN2, SLC6A10P, TMED4, MRTFA, GATB, SCNN1G, FGG, SLC35F6, FTSJ1, C11orf71, GID8, RPL13AP20, SCP2D1-AS1, RUSC1, CRISPLD2, BCAS4, CNOT12,
SORBS3, DGAT1, HARBI1, SUSD1, ZGPAT, KCTD7, ZBTB7B, CCDC85B, B4GALT7, CFP, NAALADL2, USP31, MAFA, HCN3, FANCE, KDM4A, CAMSAP3, SLC39A9, IMP3, NDUFA11, POLRMT, LSM14B, CALCOCO1, APP, ZNF513,
TDRKH, EFL1, EXTL3, SLX9P1, SIM1, CTNS, CYB5B, LSS, IL34, LRIT1, CIMAP1A, PRDX2, PATE2, RPP21, CUL7, RIPPLY1, GAS2L1P2, HOMEZ, PTP4A1, IGLL1, MAPK7, NOP16, ARHGAP8, JMJD1C-AS1, CICP26,
LRP11, CAD, RFT1, MGC27345, XKR7, DLG4, SLC10A3, GRM2, KRTAP4-11, BET1L, SLX1A, PEX39, PSMB3, CIAPIN1, CDK5R1, FAM201B, CTDNEP1, RETREG3, MIF, RXRB, LOC407835, ZNF182, REEP6, OR5M9, PPA2,
COMMD1, COX10, EXOC3-AS1, ATP6V0A1, ATP5MC1, CD1C, AP5B1, ROGDI, MEGF6, PARP16, NRG3, NAIP, TIMM17B, ACAD10, RRN3P3, SPPL2B, SEMA4C, SLC30A6, JMJD7, LOC154761, SHKBP1, LYPD2, LCN9, CHAMP1, PADI6,
WBP1, HYAL2, CNPPD1, TUBB3, ATG4D, DYNLT2, CHUK, MOSPD3, GRINA, CCDC69, ST7, MTCH2, KRT13, AP3S2, LOC649305, PGLS, SLX9, D2HGDH, THAP10, ALOX12B, ALG9, SLC25A27, LGALS9B, KCNQ3, DCTPP1,
XKR8, SULT1A3, HEXIM2, CENPT, LOC440461, IFRD2, GOLGA8IP, INTS15, SHISA5, CRIPAK, TRAPPC12, PABPN1, POLR1A, NLE1, ZNF516, SPDYE2B, DHX37, LRRC20, MIF4GD, OR4D9, RTEL1, CORO7, VARS1, GGTLC2, HNRNPL,
LOC100288570, RXFP4, ARHGEF11, HSD17B7P2, SESN2, CLDN23, DGKQ, LOC729859, FITM2, LINC00999, TBC1D17, EBP, MED15, TTC24, TBC1D25, SCAF4, CIRBP-AS1, PAFAH1B3, NECTIN1, LAGE3, VSTM2L, FBXO46, ZDHHC24, WASHC2C, C19orf25,
RNASEK, LZTR1, TBC1D27P, NDUFB2-AS1, ZNF687, UCP1, INPP5B, ERGIC1, TSC2, NLRP6, QSOX1, FRAT2, CRYBA4, KRTAP5-4, TRIML2, C15orf40, OR4C16, TLX1, SLC6A10PB, CTF1, EXOC7, ZNF862, CCAR2, OVCA2, ANKRD13B,
RAB5B, B3GALT1, EFR3B, ICA1L, DUSP8P1, BCKDK, ZNF649, SLC33A2, KPNA4, ADAT3, G6PD, CLDN17, TBC1D10A, DMAP1, WHRN, DPF3, G6PC3, MAN2B1, NFKBIE, LINC02145, UGT2A3, LYPLA2P1, TARS2, CPSF4L, DHFR2,
KRT31, ZSCAN26, DIRAS1, SUDS3, MIR205HG, MRPL12, RRP1B, XPNPEP3, SLC4A8, ZNF775, ARMC5, P4HTM, TMEM240, ZNF574, STH, RFPL4B, PBX1, CCDC97, HDGFL1, LHFPL4, TSSC4, FARP2, NTPCR, EHMT1, DPAGT1,
COQ4, MXD1, TPRN, SOX15, GIP, C19orf18, CORO1B, GGA1, TMEM150A, LGR5, NDUFB11, BGLAP, GPR4, VN1R64P, TRABD, HOXD13, MXD4, LINC01001, ZNF526, CPTP, CTXN1, GAA, PTGDR, VIPAS39, PPARD,
IMPG1, LOC100129852, TMEM198, PLSCR3, PEMT, EIF2B4, LOC81691, MCRIP1, BICRA, WDR4, THEM6, PLPPR3, AXIN1, ST7-AS1, TASL, XPO5, RDH13, LOC644450, TAPBP, PPY, ZNF552, LY6G5C, HSD17B7, LOC100128398, PNPLA8,
CDK9, KRT33B, TXLNA, RPSA, ZNF282, SLC13A2, AP1S1, ARHGAP33, ZBTB5, AURKC, DSEL, KIAA1614, RNF19B, OR10J3, LINC00242, BCAP31, MYCBPAP, TMEM60, DCAF4L2, AGAP2-AS1, KASH5, UTF1, ACTR1A, HDGF, EHMT2,
BHLHE23, LINC00668, FEM1A, CALML6, CDNF, RFLNA, HMX1, SLC25A2, CYGB, AMER3, CD320, DCSTAMP, GRAMD1A, WDR6, KCNK15, BAX, TMEM63C, STARD7-AS1, PTGFRN, C11orf24, SOFU1, NR2C1, TWNK, AGAP2, PSMG4,
ZNRD2, ZNF695, SH2D7, ADRB3, TIMM23, KTI12, ZNF692, CCDC107, MIEN1, AUTS2, BANF1, MACIR, KRTAP1-4, E4F1, OR6V1, LOC441601, PKN1, LRRC4B, SNAPC4, HERC2, FXN, CEL, BAG6, MOSPD1, BUD23,
KLF8, PEX11A, NME3, MMP25, GGT6, RABAC1, ZNF121, TRAPPC14, POTEI, CFAP100, MAD2L1BP, NPBWR1, GRAMD1B, PCAT4, PRSS27, SPRR4, SLC35H1, DHCR7, PRICKLE3, RAB4B, PEX12, HCFC1R1, C8orf82, WAC-AS1, MRPL41,
MAP2K2, CENPBD2P, ERG28, DTX1, ODAD1, LRRC3, DHCR24, TIGD5, CLASRP, ZNF669, PLOD3, MAMDC4, MARCHF10, MDM2, ZNF784, WDR48, PPM1F, OTUB1, AGRN, LINC01003, NUDT14, PCDH11X, TRARG1, DUSP4, TJAP1,
RPS16, FREY1, SLC6A12, LOC100287590, CEP89, RNF111, IGHG2, CCNYL1, BORCS5, PLEKHJ1, ZSCAN2, TNFAIP1, CCDC51, SCT, GATA2, MBD1, MTA2, PTPN23, NFIL3, NPC1L1, SMG5, COG8, ELAVL3, PMVK, GEMIN7,
RNH1, SULT4A1, EIF3B, RTL3, HCG26, PGS1, MORC2-AS1, ARL8A, WBP2, TRIM31, GLIS1, GAS7, DCAF15, ATAD3A, PKD2L2, SLC24A2, MYL7, GALNT8, CNR2, MPI, MBD3, LOC400590, ZSCAN25, ALG11, STXBP1,
ZNF524, RUSF1, LOC646719, GMPPA, ZNF532, SRSF3, NDUFA13, OR6Q1, MRPS17, VPS13C, LOC729409, BBS9, BEGAIN, FXYD2, CPT1C, PIGT, LOC100129831, TDRP, EGFEM1P, EIF6, CC2D2B, PRR35, CIAO2B, SMARCD1, KRTAP12-1,
PALM, WWP2, DEFB126, SCFD2, MASP1, REN, BASP1-AS1, PCBP4, PPP3CA-DT, CHST12, SRM, ATN1, RABL2A, POLR2E, ZC3H12A, ESR2, ASPRV1, GSTM2, IP6K1, ATOX1, TFB1M, MROH2A, APEH, STAU2, RRP7BP,
RTN2, KIF12, DBN1, FASN, HSPA1L, LENG1, MRPS2, LGALS4, FAM171A2, TNFRSF18, AGPAT4, ANAPC11, NPM3, SLC7A1, GM2A, FNIP1, SH2B2, DNM1, ALOX15, ADAM19, AP2B1, FLJ23867, KLHL15, LOC338667, UCHL1,
RDH16, MTDH, RSAD1, MTX1, OR8J3, SLC22A25, LIN28A, ZNF584, NKX2-5, STOML1, ZC3H10, CXCR1, LOC414300, UCP3, TXNRD2, ZNF609, CA5BP1, UBE2L6, SLC49A3, REXO4, IGSF3, SH3BP2, CISH, RFPL4A, WBP1L,
APRT, SH3PXD2A, SYT16, PODXL2, GMIP, NOL10, GFUS, UGT2B10, NUMBL, INIP, DENND4A, LINC01205, ANAPC15, CCKBR, CNNM4, CKM, GALNT10, P2RY4, SENP8, PDCD11, THAP3, FFAR3, CIART, NTHL1, DNM1P35,
STX5, LIF, KIAA0513, NUP93, UPK3A, IFNLR1, ANP32D, TMEM151A, GGT1, FIBP, MRPL55, LOC100129138, MRPL2, OPHN1, ATP11C, DNAJB8, DUSP15, TBCC, SPRR2E, BRAF, RORB, OGG1, AKR1C3, PARG, NFAM1,
KDM4B, JAGN1, MTA1, KLHL26, UFD1, NHLRC1, TEKT2, MAPRE2, PTMA, PHKG2, CACNB3, HS1BP3, PRR25, NAAA, NPLOC4, PLK3, NCLN, PPY2P, AAAS, UQCC1, MCHR2, NR2C2AP, CERS4, RTL9, DCTN3,
MON1A, TSPAN32, KIF13B, FAM124A, LOC646670, CHTF8, TXNDC17, ZNF576, MTMR9LP, LOC100287015, CDSN, ZNHIT2, PRLH, OR11H6, DEDD2, SLC22A14, MGC27382, TSHR, MVB12A, TMPRSS7, HAGH, COX15, JUP, OR51M1, MUSK,
LARGE2, ZNF10, HAP1, CSPG4P2Y, SYVN1, DXO, KCNV1, PI4KAP2, AP2A1, CSNK1G3, PITPNM1, OR52L1, LINC02880, DDI2, KRT34, TRAPPC9, CCL21, FBN3, DDA1, GTPBP3, IL36R, CCL16, ATG7, ISOC2, PI4KA,
ITGA9, DUSP29, PCDHB2, AOAH, RNGTT, PASK, PFN1P2, SHB, SSU72P1, SNRNP40, FAT4, EXO5, TMSB10, TBC1D7, MRPL14, ME3, HOXC11, PFKFB1, CCDC183, PLIN4, TNFRSF9, TMEM201, LPCAT3, TCF25, RAB5C,
MOB2, IFT172, SLC25A47, UBXN1, CCDC124, PQBP1, KLRD1, RPL18, CYB5R3, MAP1LC3C, DLAT, AMOT, GATD3, PI4K2A, POP7, CLBA1, USP32P1, MMP11, KRT16P2, KAT5, KRT32, SNX7, FCF1, MBTD1, HOOK2,
EXOSC4, BTN3A1, RPUSD2, THTPA, LCN8, TIGD3, GPN2, KCNJ11, SPDYE3, ZBTB3, CNIH2, RNF24, RPL10, SPATC1L, MESP2, COQ9, TCIRG1, FBXO42, RHBDD1, ADA2, PSME4, TTTY13, PPBPP1, DDX28, ZBTB6,
NOM1, SAYSD1, TSR3, TSNARE1, POLR3C, ARID3B, BPHL, ELOVL5, ATL2, CCDC159, ALLC, PIAS4, PYY, ADRM1, ZNF343, ACSL1, HR, ZNF827, C6orf120, ZER1, CARHSP1, RTL6, ADAMTSL5, TIMM13, OR5A2,
FXYD5, BBLN, BSND, HOXA6, TRAPPC2B, ZBTB17, PRRG2, C2orf42, ENSA, U2AF1L4, MYADM, FAM86C1P, KY, IFT27, GAL3ST4, NTN3, KRTAP15-1, TMEM160, DDRGK1, VN1R10P, CEP104, CBY3, IMMP2L, KRTAP22-1, IGFBP2,
VPREB3, FDFT1, KMT5A, UPF2, CHPF2, GRWD1, SBK1, VAPB, SGF29, TAOK1, MON1B, SELENON, BLID, OR1E1, PDHA1, NEK8, DYNLL1, ZSWIM5, PLXNB1, ANO4, ENGASE, DYTN, MACF1, AP3B2, ATP9A,
RARG, FOXD4L4, FLYWCH1, OSCP1, CICP22, SFTPD, RRP8, BLOC1S4, PLBD2, NOP9, TOP6BL, FABP1, NEDD9, RBM19, LYZL1, FLAD1, TBC1D20, ALDOA, UBA1, TET3, GYS1, CD24, MED25, PAEP, GIPC1,
GPAA1, SIRT3, GGT7, NLRP1, SNAPC2, C6orf136, TCN1, CHCHD2P6, PRAME, OTOR, TRIM26, GMNC, MIP, TMEM39B, TOP3A, ART5, KLC4, LRRC14, LANCL1, APOBEC3H, METTL18, SLC39A5, CUTALP, ATP5F1D, TRIM40,
CCDC83, CLIP3, C1orf210, OR6C65, TATDN2, NOSIP, OPRD1, H3Y1, CEBPE, TCF23, FOXA3, BSDC1, VWA3A, RAB33A, COL6A1, LEAP2, PARD6G, PCDHB17P, LOC151174, RCC1, INO80E, OR51B5, NICOL1, RFFL, SZT2,
IRGC, GFRA3, TUFM, TM7SF2, DLX4, SLC67A2, APC2, GON4L, AGO1, FOXF1, CDH16, WDR86-AS1, BTBD2, GOLT1B, CACNB1, RHOG, ANO7, DUSP3, LIMK1, KCNK9, SPRR2A, SPDYC, LARP6, TRAPPC6A, UNC13D,
SDR39U1, SHF, TRAPPC1, FGF8, CSTL1, RRP7A, MKNK2, SLC35E1, C2orf68, NLRC4, MEIS3, TTLL8, CHRND, DISP3, PSORS1C1, HACL2, STRA13, KLHDC7B, ZNF486, FSTL3, TMEM214, GSDMB, ETFBKMT, KRT80, GPR137,
TNFRSF10B, SLC25A11, CDC42EP1, SSX3, STAM, TCTA, CYP2D6, CAMK1G, IFNAR2, PTPRD, TTC21B, DOCK7, SLC22A12, ZBTB46, ZNF408, KRTAP13-2, SLC12A6, MIR646HG, DBNDD1, PRSS21, SGSM3, LOC730234, CA1, SLC75A1, LINC01551,
TNP1, SLC36A4, RAB1B, RAET1K, KLHDC10, KLF7, NT5M, LOC728743, CFL1P1, KIFC3, NSUN5P2, PRSS54, LCE1F, GMEB2, XPNPEP2, SCAND2P, GDPD4, CDK16, HDHD5-AS1, SENP3, VPS37C, RMC1, LRRC7, PITPNM2, STX4,
NDUFAF3, CD300E, C1orf74, ABHD17AP3, ZNF414, LOC554206, PCDHGC5, DHX38, PCYOX1L, YIPF1, SAMHD1, PICK1, FZR1, SRGAP1, LOC100128922, DDX10P2, MUL1, SIRT4, PIK3C2B, SERHL, DCAF11, MYOD1, AMDHD2, IL38, LOC100132261,
CAMKV, ARK2C, C20orf203, KIF3C, HELT, ARHGEF9, LGALS9C, TMEM95, SV2A, GEMIN8, DLG2, LOC100190986, PHYHIP, KRT17, PMM1, LOC730183, THAP8, DGKZ, HM13, DRD4, POGK, TIRAP, ZNF518A, MAGEA5P, RRN3P1,
BBOF1, ISG20L2, SUPT20HL1, RFX3, TSHB, BBC3, DOP1B, HDAC11, RPS6KA6, DECR2, GGT3P, ZNF354B, SCGB2B2, ZNF311, CSNK1E, KRT38, ZNF623, DAB1, VPS28, PRKCSH, OR6Y1, LOC393078, RASIP1, HTATIP2, LIPE,
C6orf132, RAMP2, SCD, BLVRB, G6PC1, SREBF2, LOC729680, ZNF497, MRPL46, MMAA, FBXO44, DENR, LIMD2, SLC5A10, ABCC3, TAF10, TIMM10, HLA-DMA, CCDC66, TMEM86A, ARHGDIA, OSBPL11, SLC37A4, YJU2B, IGLON5,
OR52K2, SCAMP3, C1orf159, OR2V2, CCDC9B, CFHR1, IVL, SLC17A5, QDPR, HDDC3, BORCS6, ARMC6, NDUFV1, GRIN2C, LIN37, RPL7, YIF1A, FAM187B, MRGPRG-AS1, BCL9, ZNF205, IL7, AK1, ANKMY1, IRF2BP1,
RAX2, MIRLET7BHG, CREB3, TRIM62, LHX3, PGBD2, ADAMTS7P3, BRSK1, TYK2, SARDH, RAD54L2, KRTAP12-4, SIX5, CCDC158, ECSIT, FAM53B, AMIGO2, FERD3L, MDH1B, IL17REL, NPRL3, TNFRSF21, LRP1, ANGEL1, EPOP,
GSPT2, SLC9A2, SLC17A9, SH3BGRL3, CAPNS1, LOC441454, USF2, FAM47A, TMEM238, MYL11, KLF14, OR8G1, NYAP1, THOC5, MAK16, GPR50, NEU2, ZNF575, TEAD1, COLGALT1, EFCAB6, LOC392264, ADAD1, LTK, APBB3,
LOC286359, FOXB1, PCP2, TRIM36, RLN3, VTI1A, ARHGAP35, KRTAP13-1, DDX51, PPP6R1, BCR, PLAU, ALG10B, MACROH2A2, CSH1, KCNA1, ATP13A3, SPAG4, POP5, LOC439951, BCS1L, TMEM8B, OR13C4, DCAF4, OR13C8,
CYB5R1, PHETA2, DCAF7, FNBP1L, RFNG, TMEM63B, FBXO16, OR52B6, USB1, SLC45A4, CSNK1G1, ATIC, ZBTB7C, HEATR4, PDZD4
